Organism: Mus musculus
Source: Gene Ontology annotations
Aspect: biological process
Evidence codes: IDA direct assay; IEA electronic annotation; IGI genetic interaction; IMP mutant phenotype; ISO sequence orthology

Genes annotated directly (11):
- Ext1 (exostosin glycosyltransferase 1): acts upstream of or within, IMP (part of immune system process) PMID:21093315
- Cd209a (CD209a antigen): involved in, ISO
- Asb2 (ankyrin repeat and SOCS box-containing 2): involved in, IDA PMID:23632887
- Alox5 (arachidonate 5-lipoxygenase): involved in, IMP PMID:17392829
- Cdc42 (cell division cycle 42): acts upstream of or within, IGI with Dock8 PMID:22461490
- Cd209e (CD209e antigen): involved in, ISO
- Eps8 (EGFR pathway substrate 8): involved in, IMP PMID:21835647
- Cd209c (CD209c antigen): involved in, ISO
- Icam2 (intercellular adhesion molecule 2): involved in, IEA; ISO
- Dock8 (dedicator of cytokinesis 8): acts upstream of or within, IGI with Cdc42 PMID:22461490; IMP PMID:22461490 | involved in, IMP PMID:25713392
- Nlrp12 (NLR family, pyrin domain containing 12): acts upstream of or within, IMP (occurs in lymph node; results in movement of dendritic cell) PMID:20861349

Further genes annotated to more specific terms (11):
Ccl19, Gpr183, Trpm4, Slamf9, Arhgef5, Trpm2, Ccl21a, Retnlg, Ccr7, Ano6, Ccl21b

GO term: dendritic cell migration
The movement of a dendritic cell within or between different tissues and organs of the body.
Identifier: GO:0036336
Parent terms: is a mononuclear cell migration
Child terms with annotated genes: dendritic cell chemotaxis (11)
